GO term: ventricular septum development
Species: Homo sapiens
Database: Gene Ontology annotations
Description: The progression of the ventricular septum over time from its formation to the mature structure.
Identifier: GO:0003281
Synonyms: interventricular septum development
Parent terms: is a cardiac septum development; part of cardiac ventricle development
Child terms with annotated genes: ventricular septum morphogenesis (35)
Aspect: biological process
Evidence codes: IEA electronic annotation; IMP mutant phenotype; ISS sequence or structural similarity

Genes annotated directly (6):
- GJA5 (gap junction protein alpha 5): involved in, IMP PMID:22199024
- PAX8 (paired box 8): involved in, IEA
- SALL1 (spalt like transcription factor 1): involved in, ISS
- STRA6 (signaling receptor and transporter of retinol STRA6): involved in, IMP PMID:17273977
- WNT11 (Wnt family member 11): involved in, IEA
- WNT5A (Wnt family member 5A): involved in, IEA

Genes annotated directly: acts upstream of or within, ISS (4):
HECTD1, MATR3, MDM4, PDE2A

Genes annotated directly: involved in, ISS; IEA (5):
TBX5 GATA4 GATA3 DAND5 HES1

Further genes annotated to more specific terms (34):
TGFBR1, FGFR2, TGFBR3, PROX1, BMP4, NKX2-5, HEY1, SOX11, SMAD7, SLIT3, NOG, SMAD4, ZFPM1, TGFBR2, RBPJ, ZFPM2, TGFB2, CITED2, MIR1-1, SLIT2, ID2, HEYL, SOX4, APLNR, ROBO2,
ROBO1, ADAMTS19, BMPR2, HEY2, MIR17HG, BMPR1A, NOTCH1, NOS3, ACVR1
